# abnormal nail bed morphology

Organism: Mus musculus
Source: Mouse Genome Informatics, Mammalian Phenotype annotations of single-gene genotypes

any structural anomaly of the dermis and epidermis directly below the nail plate

Genes whose perturbation gives this phenotype (1):
- Col17a1 (collagen, type XVII, alpha 1): Col17a1<em8Dcr>/Col17a1<em8Dcr> PMID:37796769

Identifier: MP:0012402
Parent terms: is a abnormal nail morphology
